Organism: Canis lupus familiaris
Source: Gene Ontology annotations
Aspect: biological process
Evidence codes: IBA biological aspect of ancestor; IEA electronic annotation

Genes annotated directly (2):
- A0A8I3RTM4: involved in, IBA; IEA
- NDUFB6 (NADH:ubiquinone oxidoreductase subunit B6): involved in, IBA; IEA

Genes annotated directly: involved in, IEA (4):
COA6, NDUFS2, NDUFA12, NDUFV1

Further genes annotated to more specific terms (75):
A0A8I3MLJ4, A0A8I3MTJ4, A0A8I3N418, A0A8I3NMT8, A0A8I3NPM4, A0A8I3NVJ4, A0A8I3NWB8, A0A8I3P0U7, A0A8I3P4I3, A0A8I3P4W9, A0A8I3PDM7, A0A8I3PEL8, A0A8I3PI57, A0A8I3PRV7, A0A8I3PSZ0, A0A8I3PXU1, A0A8I3Q2Z9, A0A8I3Q4K5, A0A8I3Q7X5, COX4I1, COX4I2, COX5A, COX5B, COX6A2, COX7A1,
COX7A2, COX7A2L, COX7B2, CYCS, CYTB, F1PKU9, LOC100683076, LOC100684842, LOC100684983, LOC102151754, LOC102153059, LOC102155410, LOC106558390, LOC119863903, LOC119866674, LOC119868178, LOC119876114, LOC477508, MT-CO1, MT-CO3, ND1, ND2, ND3, ND4, ND5,
ND6, NDUFA10, NDUFA11, NDUFA7, NDUFA8, NDUFAF1, NDUFB2, NDUFB3, NDUFB8, NDUFB9, NDUFC2, NDUFS1, NDUFS6, NDUFS7, NDUFS8, NDUFV2, SDHA, SDHAF2, SDHC, SDHD, UQCC3, UQCR11, UQCRFS1, UQCRH, UQCRQ

GO term: mitochondrial ATP synthesis coupled electron transport
The transfer of electrons through a series of electron donors and acceptors, generating energy that is ultimately used for synthesis of ATP, as it occurs in the mitochondrial inner membrane or chloroplast thylakoid membrane.
Identifier: GO:0042775
Parent terms: is a ATP synthesis coupled electron transport
Child terms with annotated genes: mitochondrial electron transport, NADH to ubiquinone (27); mitochondrial electron transport, succinate to ubiquinone (4); mitochondrial electron transport, ubiquinol to cytochrome c (8); mitochondrial electron transport, cytochrome c to oxygen (42)
